# Adult Non-Hodgkin Lymphoma

Organism: Homo sapiens
Source: Enrichr library DisGeNET
Set type: genes associated with a disease
Resource: https://www.disgenet.org

Genes (18):
- ADAM12 (ADAM metallopeptidase domain 12)
- BCL2 (BCL2 apoptosis regulator)
- CALM1 (calmodulin 1)
- CALM2 (calmodulin 2)
- CALM3 (calmodulin 3)
- CAMKMT (calmodulin-lysine N-methyltransferase)
- CCND3 (cyclin D3)
- CD274 (CD274 molecule)
- DDIT3 (DNA damage inducible transcript 3)
- HDAC9 (histone deacetylase 9)
- KRIT1 (KRIT1 ankyrin repeat containing)
- MIR28 (microRNA 28)
- MTHFR (methylenetetrahydrofolate reductase)
- NLRP3 (NLR family pyrin domain containing 3)
- P2RX7 (purinergic receptor P2X 7)
- RELN (reelin)
- TCF3 (transcription factor 3)
- TP53 (tumor protein p53)
